Tet2
Mus musculus, miEAA, TransmiR Transcription factors precursor

microRNAs (68):
- mmu-mir-101c
- mmu-mir-12191
- mmu-mir-12197
- mmu-mir-1291
- mmu-mir-132
- mmu-mir-17
- mmu-mir-186
- mmu-mir-1894
- mmu-mir-18a
- mmu-mir-1929
- mmu-mir-1946b
- mmu-mir-1958
- mmu-mir-1960
- mmu-mir-19a
- mmu-mir-19b-1
- mmu-mir-20a
- mmu-mir-212
- mmu-mir-3061
- mmu-mir-3062
- mmu-mir-3064
- mmu-mir-3084-2
- mmu-mir-3112
- mmu-mir-340
- mmu-mir-3473e
- mmu-mir-423
- mmu-mir-491
- mmu-mir-5104b
- mmu-mir-5125
- mmu-mir-5618
- mmu-mir-5620
- mmu-mir-5623
- mmu-mir-6236
- mmu-mir-6371
- mmu-mir-6407
- mmu-mir-664
- mmu-mir-6769b
- mmu-mir-6900
- mmu-mir-6920
- mmu-mir-6927
- mmu-mir-6948
- mmu-mir-695
- mmu-mir-6965
- mmu-mir-6979
- mmu-mir-6993
- mmu-mir-6998
- mmu-mir-7013
- mmu-mir-7024
- mmu-mir-7036b
- mmu-mir-704
- mmu-mir-7068
- mmu-mir-7081
- mmu-mir-7082
- mmu-mir-7083
- mmu-mir-7090
- mmu-mir-719
- mmu-mir-7219
- mmu-mir-744
- mmu-mir-761
- mmu-mir-7647
- mmu-mir-7650
- mmu-mir-7652
- mmu-mir-7658
- mmu-mir-7661
- mmu-mir-7665
- mmu-mir-7a-1
- mmu-mir-7b
- mmu-mir-8097
- mmu-mir-92a-1
